# positive regulation of interleukin-21 production

Organism: Homo sapiens
Source: Gene Ontology annotations
Aspect: biological process
Evidence codes: ISS sequence or structural similarity

Any process that activates or increases the frequency, rate, or extent of interleukin-21 production.

Genes annotated directly (2):
- FOXP1 (forkhead box P1): involved in, ISS
- IL6 (interleukin 6): involved in, ISS

Identifier: GO:0032745
Synonyms: positive regulation of IL-21 production; up regulation of interleukin-21 production; up-regulation of interleukin-21 production; upregulation of interleukin-21 production
Parent terms: is a positive regulation of cytokine production; is a regulation of interleukin-21 production
Regulates: positively regulates interleukin-21 production
